Organism: Xenopus tropicalis
Source: Alliance of Genome Resources disease annotations
Evidence codes: IEA electronic annotation

Associated genes (1):
- eral1 (Era-like 12S mitochondrial rRNA chaperone 1): implicated via orthology, IEA based on ERAL1 (Hsa)

Disease: Perrault syndrome 6
A Perrault syndrome that is characterized by sensorineural deafness in both males and females, with females also presenting with ovarian dysgenesis resulting in amenorrhea and infertility and that has material basis in homozygous mutation in the ERAL1 gene on chromosome 17q11.
Identifier: DOID:0080256
Synonyms: PRLTS6
Parent terms: is a Perrault syndrome
